Enterobacteria phage M1: curated Gene Ontology annotations
Source: UniProt-GOA
Evidence codes: IDA direct assay

adhesion receptor-mediated virion attachment to host cell (biological process, GO:0098671)
- 38 (Receptor-recognizing protein gp38): involved in, IDA PMID:8027994
